Nortriptyline
Homo sapiens, Harmonizome dataset DrugBank Drug Targets

An organic tricyclic compound that is 10,11-dihydro-5H-dibenzo[a,d][7]annulene substituted by a 3-(methylamino)propylidene group at position 5. It is an active metabolite of amitriptyline. (Chemical Entities of Biological Interest Ontology, CHEBI_7640)

Link: http://www.drugbank.ca/drugs/DB00540
Set type: drug
Association: protein-drug associations by manual literature curation
Measurement: association by literature curation

Genes (33):
- ADRA1B (adrenoceptor alpha 1B)
- SLC6A4 (solute carrier family 6 member 4)
- CYP3A5 (cytochrome P450 family 3 subfamily A member 5)
- ALB (albumin)
- CHRM2 (cholinergic receptor muscarinic 2)
- CHRM4 (cholinergic receptor muscarinic 4)
- HTR2C (5-hydroxytryptamine receptor 2C)
- CYP2C19 (cytochrome P450 family 2 subfamily C member 19)
- ADRA1A (adrenoceptor alpha 1A)
- ORM1 (orosomucoid 1)
- CHRM1 (cholinergic receptor muscarinic 1)
- ADRB2 (adrenoceptor beta 2)
- ADRB1 (adrenoceptor beta 1)
- ADRA2A (adrenoceptor alpha 2A)
- ADRA2C (adrenoceptor alpha 2C)
- CHRM5 (cholinergic receptor muscarinic 5)
- ADRA2B (adrenoceptor alpha 2B)
- SLC6A2 (solute carrier family 6 member 2)
- CYP2D6 (cytochrome P450 family 2 subfamily D member 6 (gene/pseudogene))
- PTGS1 (prostaglandin-endoperoxide synthase 1)
- CHRM3 (cholinergic receptor muscarinic 3)
- DRD2 (dopamine receptor D2)
- PGRMC1 (progesterone receptor membrane component 1)
- ADRB3 (adrenoceptor beta 3)
- CYP1A2 (cytochrome P450 family 1 subfamily A member 2)
- HTR2A (5-hydroxytryptamine receptor 2A)
- CYP2C9 (cytochrome P450 family 2 subfamily C member 9)
- HTR6 (5-hydroxytryptamine receptor 6)
- CYP2E1 (cytochrome P450 family 2 subfamily E member 1)
- ADRA1D (adrenoceptor alpha 1D)
- SIGMAR1 (sigma receptor chaperone 1)
- HRH1 (histamine receptor H1)
- HTR1A (5-hydroxytryptamine receptor 1A)
